Organism: Homo sapiens
Source: GenCC gene-disease validity submissions

Genes (1):
- GSTZ1 (glutathione S-transferase zeta 1): moderate (autosomal recessive, ClinGen) PMID:9417084 PMID:12052898

Disease: maleylacetoacetate isomerase deficiency
Identifier: MONDO:0060527
